LRRC8C (Homo sapiens): relations recorded in curated interaction databases

LRRC8C interacts with CANX (BioGRID) [PMID 35271311]; CXCR4 (BioGRID) [PMID 33961781]; FCGR3B (IntAct/BioGRID) [PMID 26186194, 28514442, 33961781]; FPR2 (IntAct/BioGRID) [PMID 28514442, 33961781]; HCST (BioGRID) [PMID 33961781]; HNF4A (BIND) [PMID 14988562]; HTR3A (IntAct/BioGRID) [PMID 28514442, 33961781]; KCNA2 (BioGRID) [PMID 33961781]; KIF20A (BioGRID) [PMID 31586073]; LGALS8 (IntAct/BioGRID) [PMID 26186194, 28514442, 33961781]; LRRC8A (IntAct/DIP) [PMID 24790029]; LRRC8B (IntAct/BioGRID) [PMID 28514442, 33961781]; MS4A15 (BioGRID) [PMID 33961781]; NCLN (BioGRID) [PMID 35271311]; NPEPPS (BioGRID) [PMID 33961781]; OR10H2 (BioGRID) [PMID 33961781]; OTULINL (BioGRID) [PMID 31056421]; POPDC2 (BioGRID) [PMID 26186194, 33961781]; PRKN (BioGRID) [PMID 35256949]; RHOQ (BioGRID) [PMID 31871319]; RNF123 (BioGRID) [PMID 29676528]; SCAMP2 (BioGRID) [PMID 35271311]; SIDT2 (BioGRID) [PMID 33961781]; TGOLN2 (BioGRID) [PMID 35696571]; TSPAN15 (BioGRID) [PMID 33961781].
LRRC8C interacts with TTYH1 (BioGRID) [PMID 33961781]; VIRMA (BioGRID) [PMID 29507755]; ZACN (IntAct/BioGRID) [PMID 26186194, 28514442, 33961781].
LRRC8C is in a complex with LRRC8A (CORUM) [PMID 26824658]; LRRC8B (CORUM) [PMID 26824658]; LRRC8D (CORUM) [PMID 26824658]; LRRC8E (CORUM) [PMID 26824658].